Ras
Caenorhabditis elegans, WormEnrichr library Pfam Domains 2019

Set type: genes whose proteins contain a domain or belong to a family

Genes (21):
- cdc-42 (Cell division control protein 42 homolog)
- let-60 (Ras protein let-60)
- rab-18 (Ras-related protein Rab-18)
- miro-1 (Mitochondrial Rho GTPase 1)
- rab-3 (Ras-related protein Rab-3)
- rsef-1 (Ras and EF-hand domain-containing protein homolog)
- ran-1 (GTP-binding nuclear protein ran-1)
- rho-1 (Ras-like GTP-binding protein rhoA)
- rab-6.1 (Ras-related protein rab-6.1)
- rac-2 (Ras-related protein rac-2)
- kbrl-1 (NF-kappa-B inhibitor-interacting Ras-like protein)
- rab-28 (Ras-related protein Rab-28)
- rab-6.2 (Ras-related protein rab-6.2)
- rab-10 (Ras-related protein Rab-10)
- rheb-1 (GTP-binding protein Rheb homolog 1)
- cnt-2 (Arf-GAP with ANK repeat and PH domain-containing protein cnt-2)
- rab-33 (Ras-related protein Rab-33)
- ced-10 (Ras-related protein ced-10)
- rab-11.1 (Ras-related protein rab-11.1)
- rap-1 (Ras-related protein Rap-1)
- drn-1 (GTP-binding protein drn-1)
